GO term: histone H3K14 deacetylase activity, NAD-dependent
Species: Rattus norvegicus
Database: Gene Ontology annotations
Description: Catalysis of the reaction: histone H3 N6-acetyl-L-lysine (position 14) + NAD+ + H2O = histone H3 L-lysine (position 14) + 2''-O-acetyl-ADP-D-ribose + nicotinamide. This reaction transfers an acetyl group attached to a lysine residue in H3K14 to NAD, producing nicotinamide.
Identifier: GO:0032041
Synonyms: NAD-dependent histone deacetylase activity (H3-K14 specific); NAD-dependent histone H3-K14 deacetylase activity; NAD-dependent histone H3K14 deacetylase activity
Parent terms: is a histone deacetylase activity, NAD-dependent; is a histone H3K deacetylase activity
Aspect: molecular function
Evidence codes: IBA biological aspect of ancestor; ISO sequence orthology

Genes annotated directly (2):
- Sirt3 (sirtuin 3): enables, ISO
- Sirt1 (sirtuin 1): enables, IBA; ISO

Shown not to apply (1):
- Sirt3 : enables, ISO
